Gene list: myosin complex
Species: Homo sapiens
Database: Harmonizome dataset COMPARTMENTS Text-mining Protein Localization Evidence Scores
Description: A protein complex, formed of one or more myosin heavy chains plus associated light chains and other proteins, that functions as a molecular motor; uses the energy of ATP hydrolysis to move actin filaments or to move vesicles or other cargo on fixed actin filaments; has magnesium-ATPase activity and binds actin. Myosin classes are distinguished based on sequence features of the motor, or head, domain, but also have distinct tail regions that are believed to bind specific cargoes. (Gene Ontology, GO_0016459)
Set type: cellular component
Association: protein-cellular component associations from automated text-mining of biomedical literature
Measurement: association by text-mining

Genes (628):
TPM1, MYH6, MYLK, DNAH8, TTN, CALD1, MYO5A, MYL12A, CALM3, CALM2, CALM1, TNNT2, MYOG, MYH7, MYH9, MYBPC3, MYOD1, MYO1A, MYO6, MYBPC1, MYO1C, MYO1E, MYBPC2, SLC25A16, PPP1R12A,
MYF5, MYL2, MYO1B, MYH11, MYH2, MYH1, MYL3, MYLK3, MYO7A, MB, NEB, MYL1, VCL, MYO10, MYOM2, MYL6, NPPA, MGAM, TNNI3, FN1, DMD, ACTC1, MYH3, PPP1R14A, FBXO32,
MYH10, UNC45B, MYF6, ACTG1, GATA4, PAX7, MYO9B, MLC1, MSTN, CS, GSN, MYH4, FMN1, MYO15A, TAGLN, ACTB, MYH8, ANLN, CDC42, MYO3A, SMTN, MYO1D, DNM2, TPM2, AKT1,
MYO1F, ALYREF, PFN1, PFN4, MYO18A, PYGL, PYGB, PYGM, PFN2, MYOM1, MYH13, MYBPH, MYO18B, S100A4, IGF1, MYEF2, BAG2, MYL9, MYOCD, DAPK3, PLN, MYRF, MEF2A, RAC3, MSN,
MYO5C, RAC1, MEF2C, INS, SRC, MYO5B, MYH7B, RDX, ACTG2, PFKM, ACTA2, SVIL, GJA1, UNC45A, ATP2A2, MYLK2, PLS1, FSCN1, OBSCN, ROCK1P1, SRF, ROCK1, SLC3A2, POTEI, ACT,
PXN, ACE, POTEF, EZR, CD4, TGFB1, MYL6B, BAG1, CSN1S1, PPM1M, ACTA1, ALB, MYO3B, FSCN3, CSRP3, FSCN2, MYL12B, MYL11, CARMIL1, GAPDH, ILK, NKX2-5, TG, PKM, UTRN,
MYH14, ATP11A, IGHV1-2, PKLR, PLEK, MYO1H, PAK1, CKM, ANK1, PPP1R16A, MYO19, MYOC, IRX4, EPB41, CDH2, FLNA, F8, YIPF1, PVALB, MLPH, AK1, MYOM3, ESPN, DAP, MYO7B,
NEBL, MYH15, HSP90AA1, KRT77, PPP1R12C, NPPB, PAX3, PLEKHG6, TNNT3, TBX5, CDH1, DES, SHROOM3, ENO3, MEF2D, DNASE1, CD34, ATP2A1, MYO9A, ITPA, VWF, IQGAP1, TPM3, FGF2, TNF,
ZFPM1, TF, TPI1, IFNG, SYNPO2, CA3, ROCK2, LARP6, GFAP, DCD, ALPG, TNNT1, ALPL, ALPP, PCNA, REN, HES3, RACGAP1, PIK3C2A, FMN2, MTOR, PPP1R12B, RAB27A, CHRDL1, CASQ2,
KIF23, MYO16, PPARG, CTTN, CNN1, CAST, VPREB1, RPS6KB1, CASQ1, AMPD1, BMP4, CD44, USP19, PKN1, PPM1G, ACKR1, TRPM7, RNASEH2A, NCAM1, IDH2, VASP, WAS, EFNA2, HBA2, ACTN4,
USH1C, BMP2, PTPA, HSPA4, RBSN, MORN4, JUN, NELFCD, CASP3, CD68, DMPK, MYO1G, DBN1, PPFIBP1, CDH5, ICAM1, ECT2, HBA1, CNBP, IGF2, PPP1R3A, ACTN1, S100A1, CDH23, TCAP,
NFAT5, WIPF1, CKMT2, DYNLL2, HADH, FOXO1, ALKBH4, BCAR1, TRIM63, EDN1, CRIP3, FBXL7, ACHE, KLF5, TNNI2, SEPTIN5, LDHA, PPP1CB, ATOH1, NFATC1, PNMA2, ARHGEF7, SHH, TBX6, ARHGEF18,
TJP1, ARHGAP1, GCSAM, FLNC, PFDN4, GLB1, ADRB1, SHROOM2, COX5A, ARHGAP18, LYZ, STARD13, SPTB, RTKN, UBE2H, ZYX, AMPD3, PGM5, ITGA2B, CRK, SIX1, ACTN2, FOS, UBE2V2, RING1,
IL1B, PARG, CXCL12, RAC2, KRT5, RYR2, MRPL21, CAPN3, GSTA3, MYOT, CCL2, CTSS, KIF25, GSTA4, GSTA2, TXNRD2, KIF12, GSTA1, IGFBP5, PTPRN2, THRA, FGF1, DAPK1, MYL7, TMSB4X,
GPHA2, SHROOM4, CCDC141, TMOD4, SGCD, CKB, NRAP, CD47, NOS3, PDGFB, TUBA1A, RCN1, JAG2, CTSD, RIPOR2, TUBA1B, PPP1CA, VEZT, DAG1, IQGAP3, SMTNL1, IRX1, AMPD2, HSPB6, MYO15B,
PARD6A, KIF20A, CAV3, HRAS, BBS2, MBTPS1, CDK1, GRK1, GIT1, LDHB, CAPN2, VCAM1, DHX40, ETNPPL, AR, NMUR2, HK1, HSPA8, DNTT, LIMA1, EGR1, MCAT, TGM1, SGCA, MYL5,
S100B, DYSF, ACE2, CTRL, PURB, VEGFA, TUBB, ITGB3, SERPINA4, RAB8A, CKLF, GOLGB1, LPO, SAR1A, SELENON, FOXP3, ZNF28, TCF15, MARCKS, HSPG2, PDK4, THY1, SGCG, CAVIN4, NFATC4,
DSP, IQGAP2, FLNB, RILPL2, CSNK2A1, IL6, MAPK14, NME2, PPARA, EGR3, EIF4EBP1, CRYAB, TGFBR2, LMNA, ZNF71, TNNI1, HSPD1, C1D, FTL, GOLPH3, ID1, SOX6, MBP, CDC42BPA, CIB1,
IGLV3-19, LRRC39, KRT8, PRR15, NMS, TSPO, KNG1, WNT3A, FLOT2, RAP2B, GPBP1, ALPK1, MERTK, ADRB2, EEF1A1, ARF3, TNC, FTH1, SPP1, RAB1B, ARHGEF2, DCTN1, SELPLG, EDA, MMP2,
CIDEA, PTEN, MYOZ1, TRIM32, GATA6, PROM1, CTSB, CNN3, DTX2, SMYD1, RYR1, CAMK2G, FOXH1, CARMIL2, ISL1, MCF2, TRIM15, ARHGEF11, BBOX1, GATA5, ATE1, AFAP1, LATS1, SDSL, GIPC1,
CCN2, PSMD13, POPDC3, CYP11B2, TWF2, EEF1A1P6, TES, LDB3, SVEP1, MAP2K6, ZC3H12D, KDELR1, TMEM237, ENTREP3, C16orf82, FABP9, FBXO11, ADGRL4, ARF1, HSPB7, DYRK1B, ALS2, SUB1, SNORA29, DAB2,
MAST4, DSCAM, FXYD5, DSE, DSTN, AKR1A1, CALR, MVK, NT5C, MLLT1, P4HTM, ALDOA, ASPN, LMNB1, STAB2, JMJD6, PTPN1, CPA6, IGLV2-14, SLC71A1, TRIM55, UMOD, FGD5, FHL1, TMOD1,
GSDME, TULP1, NEURL2, TAC3, GMEB1, RAP2C, GDF1, KIF26B, VAPA, TSGA10, USP13, OVGP1, PAK3, MISP, RHOJ, CDC42BPB, IGLV2-8, CLPTM1L, APOL1, SPATA13, ZRANB2, STK17B, AVIL, CPA4, CSPP1,
TMEFF2, FEN1, RASA1, SMURF1, ST6GAL1, NPHS2, MEI1, MNS1, NUAK1, NUAK2, DDR1, FHL2, RAPGEF2, ITGA8, TFEC, RAP1A, OAZ3, AXL, GDF11, KIF1C, COCH, USF2, POU4F3, CHN1, TRIM72,
SLC5A1, DNM3, PAK2, PTMS, COL4A5, VPS33A, CDH3, BCO1, AHCY, CPA3, TIAM1, CPB1, EMP1, FEV, DUX4L6, COL4A3, DIO1, PMP2, CDIPT, DLD, AQP2, ARHGAP4, AHCYL2, LARS1, ING3,
TTK, USF1, WHRN
